Gastrin-releasing peptide receptor (GRPR)
Therapeutic Target Database, clinical trial target

Gene: GRPR
Synonyms: GRPR; GRP-preferring bombesin receptor; GRP-R; Bombesin/gastrin-releasing peptide receptor
Class: GPCR rhodopsin
Function: Receptor for gastrin-releasing peptide (GRP). Signals via association with G proteins that activate a phosphatidylinositol-calcium second messenger system, resulting in Akt phosphorylation. Contributes to the regulation of food intake. Contributes to the perception of prurient stimuli and transmission of itch signals in the spinal cord that promote scratching behavior, but does not play a role in the perception of pain. Contributes primarily to nonhistaminergic itch sensation. Contributes to long-term fear memory, but not normal spatial memory.

Drugs by highest clinical status
Phase 2: ASP-7147 (antagonist); RC-3095 (inhibitor); 177Lu-labelled NeoBOMB1
Phase 1/2: 177-Lu-NeoB
Phase 1: 177Lu-AMBA (agonist)
Discontinued in Phase 1: BIM-26226 (modulator)
Investigative: [N40,Pro1,Tyr4,Nle 14]BB (inhibitor); Ac-His-Trp-Ala-Val-D-Ala-His-Leu-Met-NH2 (inhibitor); [Tyr4]Bombesin (inhibitor); JMV 1693 (inhibitor); (CH3)CCO-His-Trp-Ala-Val-Gly-His-Leu-Met-NH2 (inhibitor); Ac-His-Trp-Ala-Val-Gly-His-Leu-Met-NH2 (inhibitor); JMV 1803 (inhibitor); JMV 1813 (inhibitor); [N40,Pro1,Tyr4]BB (inhibitor); JMV 1802 (inhibitor); JMV 1535 (inhibitor); Ac-His-Trp-Ala-Val-Ala-His-Leu-Met-NH2 (inhibitor); [(N4-Bzdig)0,Nle14]BB(7-14) (inhibitor); JMV 1719 (inhibitor); JMV 1799 (inhibitor); (D)Phe-Gln-Trp-Ala-Val-Gly-His-Leu-Leu-NH2 (inhibitor); JMV 1801 (inhibitor); 177Lu-labelled RM2; kuwanon H (antagonist); bombesin (agonist); PD 168368 (antagonist); MK-5046 (agonist); bantag-1 (antagonist); ranatensin (agonist); PD 176252 (antagonist); [(N4-Bzdig)0]BB(7-14) (inhibitor); neuromedin B (agonist)
